defense response to protozoan
Homo sapiens, Harmonizome dataset GO Biological Process Annotations 2023

Reactions triggered in response to the presence of a protozoan that act to protect the cell or organism. (Gene Ontology, GO_0042832)

Link: http://amigo.geneontology.org/amigo/term/GO_0042832
Set type: biological process
Association: gene-biological process associations from curated gene annotations
Measurement: association by literature curation

Genes (16):
BATF, BATF2, CD40, CLEC7A, DEFA1, GBP1, GBP2, GBP4, GBP6, GBP7, IRF4, LYST, MYD88, NKG7, PF4, SLC11A1
